Organism: Danio rerio
Source: Alliance of Genome Resources disease annotations
Evidence codes: IEA electronic annotation

Associated genes (1):
- cdh11 (cadherin 11, type 2, OB-cadherin (osteoblast)): implicated via orthology, IEA based on CDH11 (Hsa)

Disease: Elsahy-Waters syndrome
A syndrome that is characterized by brachycephaly, facial asymmetry, marked hypertelorism, proptosis, blepharochalasis, midface hypoplasia, broad nose with concave nasal ridge, and prognathism; radicular dentin dysplasia with consequent obliterated pulp chambers, apical translucent cysts, recurrent infections, and early loss of teeth; vertebral fusions, particularly at C2-C3; and moderate mental retardation.
Identifier: DOID:0080631
Synonyms: Brachioskeletogenital Syndrome; branchioskeletogenital syndrome; BSG syndrome; ESWS; hypospadias, hypertelorism, upper lid coloboma, and mixed-type hearing loss
Parent terms: is a bone development disease; is a syndrome
